Montreal Platelet Syndrome
Homo sapiens, Harmonizome dataset DisGeNET Gene-Disease Associations

Link: https://www.disgenet.org/browser/0/1/0/C0398642
Set type: disease
Association: gene-disease associations curated from genetic association studies
Measurement: genetic association by data aggregation from genome-wide association and other genetic association studies

Genes (7):
PRDX2, C4BPA, PRNP, CAPN1, CARD14, ABCB6, VWF
